# cellular response to hypoxia (GO:0071456)

Organism: Mus musculus
Source: miEAA, GO Annotations mature

microRNAs (1):
- mmu-miR-155-5p
